# phosphatidylinositol bisphosphate kinase activity

Organism: Homo sapiens
Source: Harmonizome dataset GO Molecular Function Annotations 2023
Set type: molecular function
Association: gene-molecular function associations from curated gene annotations
Measurement: association by literature curation

Catalysis of the reaction: ATP + a phosphatidylinositol bisphosphate = ADP + a phosphatidylinositol trisphosphate. (Gene Ontology, GO_0052813)

Genes (9):
- IPMK (inositol polyphosphate multikinase)
- PIK3C2A (phosphatidylinositol-4-phosphate 3-kinase catalytic subunit type 2 alpha)
- PIK3CA (phosphatidylinositol-4,5-bisphosphate 3-kinase catalytic subunit alpha)
- PIK3CB (phosphatidylinositol-4,5-bisphosphate 3-kinase catalytic subunit beta)
- PIK3CG (phosphatidylinositol-4,5-bisphosphate 3-kinase catalytic subunit gamma)
- PIK3R6 (phosphoinositide-3-kinase regulatory subunit 6)
- PIP5K1A (phosphatidylinositol-4-phosphate 5-kinase type 1 alpha)
- PIP5K1B (phosphatidylinositol-4-phosphate 5-kinase type 1 beta)
- PIP5K1C (phosphatidylinositol-4-phosphate 5-kinase type 1 gamma)

Link: http://amigo.geneontology.org/amigo/term/GO:0052813
